Organism: Danio rerio
Source: ZFIN single-gene phenotypes, by affected structure or process
Aspect: zebrafish anatomy

Genes whose perturbation gives this phenotype (3):
- pitx2 (paired-like homeodomain 2): (spatial pattern) pitx2<ups6/ups6> ZDB-PUB-180629-6
- tbxta (T-box transcription factor Ta): (absent) WT + MO1-tbxta ZDB-PUB-200430-5; (decreased distribution) WT + MO1-tbxta ZDB-PUB-200430-5
- tbx16 (T-box transcription factor 16): (morphology) tbx16<b104/b104> (AB) ZDB-PUB-970210-12; (absent) WT + MO3-tbx16 ZDB-PUB-200430-5; (decreased distribution) WT + MO3-tbx16 ZDB-PUB-200430-5

Phenotype: presumptive paraxial mesoderm
Portion of presumptive mesoderm fated to become paraxial mesoderm. Determined by fate mapping.
Identifier: ZFA:0000591
Parent terms: is a presumptive mesoderm
